# 5'-tyrosyl-DNA phosphodiesterase activity

Organism: Drosophila melanogaster
Source: Gene Ontology annotations
Aspect: molecular function
Evidence codes: ISS sequence or structural similarity

Catalysis of the hydrolysis of 5'-phosphotyrosyl groups formed as covalent intermediates (in DNA backbone breakage) between DNA topoisomerase II and DNA.

Genes annotated directly (1):
- gkt (glaikit): enables, ISS

Identifier: GO:0070260
Parent terms: is a tyrosyl-DNA phosphodiesterase activity
